microRNA set: GCUAUGC
Species: Mus musculus
Database: miEAA, miRBase Seed family mature

microRNAs (1):
- mmu-miR-31-3p
